Compound: E-4031
Species: Homo sapiens
Database: DSigDB
Evidence: PubChem bioassay activity

Targets (2):
- CYP2C19 (cytochrome P450 family 2 subfamily C member 19): Potency 7.9433 uM
- CYP2D6 (cytochrome P450 family 2 subfamily D member 6 (gene/pseudogene)): Potency 1.9953 uM
